Hypotrichosis and Recurrent Skin Vesicles
Rattus norvegicus, Rat Genome Database disease ontology annotations

Identifier: DOID:9000225
Synonyms: DSC3-RELATED CONDITION; HEREDITARY HYPOTRICHOSIS WITH RECURRENT SKIN VESICLES; HYPTSV
Parent terms: is a hypotrichosis; is a Blister
Evidence codes: ISO sequence orthology

Genes annotated directly (1):
- Dsc3 (desmocollin 3): ISO from CTD; ISO from OMIM; ISO from ClinVar PMID:25741868
